GO term: mitochondrial RNA modification
Species: Mus musculus
Database: Gene Ontology annotations
Description: Any RNA modification that takes place in mitochondrion.
Identifier: GO:1900864
Parent terms: is a mitochondrial RNA metabolic process; is a RNA modification
Child terms with annotated genes: mitochondrial tRNA modification (11)
Aspect: biological process
Evidence codes: IBA biological aspect of ancestor; IEA electronic annotation; IMP mutant phenotype; IPI physical interaction; ISO sequence orthology

Genes annotated directly (4):
- Fastkd2 (FAST kinase domains 2): involved in, IPI with Ptcd1 PMID:29617655
- Nsun4 (NOL1/NOP2/Sun domain family, member 4): involved in, ISO
- Ptcd1 (pentatricopeptide repeat domain 1): involved in, IMP PMID:29617655; IBA
- Rpusd4 (RNA pseudouridylate synthase domain containing 4): involved in, IPI with Ptcd1 PMID:29617655; IEA

Further genes annotated to more specific terms (10):
- Cdk5rap1 (CDK5 regulatory subunit associated protein 1)
- Gtpbp3 (GTP binding protein 3)
- Hsd17b10 (hydroxysteroid (17-beta) dehydrogenase 10)
- Mettl8 (methyltransferase 8, methylcytidine)
- Mto1 (mitochondrial tRNA translation optimization 1)
- Trit1 (tRNA isopentenyltransferase 1)
- Trmt10c (tRNA methyltransferase 10C, mitochondrial RNase P subunit)
- Trmt5 (TRM5 tRNA methyltransferase 5)
- Trmu (tRNA 5-methylaminomethyl-2-thiouridylate methyltransferase)
- Trub2 (TruB pseudouridine (psi) synthase family member 2)
